Gene set: transcriptional repressor activity, RNA polymerase II transcription factor binding (GO:0001191)
Species: Danio rerio
Database: FishEnrichr library GO Molecular Function 2018
Set type: genes annotated to a Gene Ontology molecular function

Genes (30):
- uri1 (URI1 prefoldin like chaperone)
- tcerg1a (transcription elongation regulator 1a (CA150))
- tcerg1b (transcription elongation regulator 1b (CA150))
- atn1 (atrophin 1)
- ahrrb (aryl hydrocarbon receptor repressor b)
- sin3aa (SIN3 transcription regulator family member Aa)
- tfap2b (transcription factor AP-2 beta)
- uxt (ubiquitously-expressed, prefoldin-like chaperone)
- kctd10 (potassium channel tetramerization domain containing 10)
- sin3ab (SIN3 transcription regulator family member Ab)
- rereb (arginine-glutamic acid dipeptide (RE) repeats b)
- si:ch211-177d9
- tle5 (TLE family member 5, transcriptional modulator)
- sin3b (SIN3 transcription regulator family member B)
- tle2c (TLE family member 2, transcriptional corepressor c)
- id4 (inhibitor of DNA binding 4)
- rerea (arginine-glutamic acid dipeptide (RE) repeats a)
- dnajb1b (DnaJ heat shock protein family (Hsp40) member B1b)
- id1 (inhibitor of DNA binding 1, HLH protein)
- id2a (inhibitor of DNA binding 2a)
- id2b (inhibitor of DNA binding 2b)
- yy1b (YY1 transcription factor b)
- tle3b (TLE family member 3, transcriptional corepressor b)
- dnajb1a (DnaJ heat shock protein family (Hsp40) member B1a)
- id3 (inhibitor of DNA binding 3)
- yy1a (YY1 transcription factor a)
- tle3a (TLE family member 3, transcriptional corepressor a)
- tle2b (TLE family member 2, transcriptional corepressor b)
- ahrra (aryl hydrocarbon receptor repressor a)
- chico (chico)
